microRNA set: Lrrn4cl
Species: Mus musculus
Database: miEAA, miRTarBase mature

microRNAs (19):
- mmu-miR-431-5p
- mmu-miR-669e-5p
- mmu-miR-694
- mmu-miR-5135
- mmu-miR-466d-5p
- mmu-miR-10a-5p
- mmu-miR-297c-5p
- mmu-miR-466i-5p
- mmu-miR-339-5p
- mmu-miR-297a-5p
- mmu-miR-1195
- mmu-miR-804
- mmu-miR-466k
- mmu-miR-3089-5p
- mmu-miR-706
- mmu-miR-297b-5p
- mmu-miR-10b-5p
- mmu-miR-665-3p
- mmu-miR-466l-5p
